Gene list: protein targeting to membrane (GO:0006612)
Species: Saccharomyces cerevisiae
Database: YeastEnrichr library GO Biological Process 2018
Set type: genes annotated to a Gene Ontology biological process

Genes (37):
AKR1, AST1, AST2, ATG4, BET2, BET4, BTT1, CCZ1, CRD1, EGD1, EGD2, ERF2, GET3, GET4, HRI1, KAP95, MDY2, MON1, MRS6, PEX19, PEX3, PFA3, PFA4, PFA5, SEC61,
SEC63, SEC8, SGT2, SHR5, SRN2, SRP1, SSH1, STP22, SWF1, VPS28, WSC4, YBR137W
